TG(20:2n6/20:2n6/18:3(9Z,12Z,15Z))
Homo sapiens, Harmonizome dataset HMDB Metabolites of Enzymes

Link: http://www.hmdb.ca/metabolites/HMDB53491
Set type: metabolite
Association: protein-metabolite associations by manual literature curation
Measurement: association by literature curation

Genes (34):
DGAT1, CD36, CPT1B, MTTP, CEL, LIPE, MGLL, LPL, APOA1, LIPG, SLC27A1, CES1, MOGAT2, PNPLA4, DGAT2, APOA4, LIPC, PLB1, PNPLA3, APOE, APOA5, PNLIPRP1, APOC3, PNLIPRP2, LIPF,
LIPA, MOGAT1, CETP, MOGAT3, APOB, CPT2, CPT1A, P4HB, PNLIP
